Phenotype: response to amphetamine
Species: Danio rerio
Database: ZFIN single-gene phenotypes, by affected structure or process
Description: Any process that results in a change in state or activity of a cell or an organism (in terms of movement, secretion, enzyme production, gene expression, etc.) as a result of an amphetamine stimulus. Amphetamines consist of a group of compounds related to alpha-methylphenethylamine.
Identifier: GO:0001975
Parent terms: is a response to amine
Aspect: biological process

Genes whose perturbation gives this phenotype (1):
- nad: (arrested) nad<dne3256/+> (AB) ZDB-PUB-090803-1
